Ibandronate
Homo sapiens, miEAA, SM2miR mature

microRNAs (4):
hsa-miR-141-3p, hsa-miR-18a-5p, hsa-miR-19a-3p, hsa-miR-133a-3p
